Organism: Rattus norvegicus
Source: Reactome, Enrichment Map gene sets
Note: members projected from human orthologs

Genes (220):
Actb, Actg1, Actr2, Actr3, Ank1, Ap2a1, Ap2a2, Ap2b1, Ap2m1, Ap2s1, Aph1a, Arhgap35, Arhgef11, Arhgef12, Arhgef28, Arhgef7, Arpc1a, Arpc1b, Arpc2, Arpc3, Arpc4, Arpc5, Artn, Cd72, Cdc42,
Cdk5, Cdk5r1, Clta, Cltc, Col4a1, Col4a2, Col4a3, Col4a4, Col4a5, Crmp1, Csnk2a1, Csnk2a2, Csnk2b, Dab1, Dcc, Dnm1, Dnm2, Dnm3, Dok1, Dok2, Dok4, Dok5, Dok6, Dpysl2, Dpysl3,
Dpysl4, Dpysl5, Dscam, Dscaml1, Efna1, Efna2, Efna3, Efna4, Efna5, Efnb1, Efnb2, Efnb3, Egfr, Epha1, Epha10, Epha2, Epha3, Epha4, Epha5, Epha6, Epha7, Ephb1, Ephb2, Ephb3, Ephb4,
Ephb6, Erbb2, Ezr, Farp2, Fes, Fgfr1, Frs2, Fyn, Gab1, Gab2, Gap43, Gdnf, Gfra1, Gfra2, Gfra3, Gfra4, Git1, Grb10, Grb2, Grb7, Grin1, Grin2b, Gsk3b, Hras, Hsp90aa1,
Hsp90ab1, Irs2, Itga2b, Itga5, Itga9, Itgav, Itgb1, Itgb3, Itsn1, Kalrn, Kif4a, Kif4b, Kras, L1cam, Limk1, Lyn, Lypla2, Map2k1, Map2k2, Mapk1, Mapk3, Mapk7, Met, Mmp2, Mmp9,
Msn, Myl12a, Myo9b, Ncam1, Nck1, Nck2, Ncstn, Nfasc, Ngef, Nras, Nrp1, Nrtn, Ntn4, Numb, Pak1, Pak2, Pak3, Pdlim7, Pik3ca, Pik3cb, Pik3cd, Pik3r1, Pik3r2, Pik3r3, Pip5k1c,
Plcg1, Plxna1, Plxna2, Plxna3, Plxna4, Plxnb1, Plxnb3, Plxnc1, Plxnd1, Prkaca, Prkacb, Prkca, Prkcq, Psen1, Psen2, Psenen, Pspn, Ptk2, Ptpn11, Ptpra, Ptprc, Rac1, Ranbp9, Rap1gap, Rasa1,
Rdx, Reln, Ret, Rhoa, Rhob, Rnd1, Rock1, Rock2, Rps6ka5, Rras, Sdc2, Sdcbp, Sema3a, Sema3e, Sema4a, Sema4d, Sema5a, Sema6d, Sema7a, Sh3gl2, Sh3kbp1, Shank3, Shc1, Shc3, Sos1,
Spta1, Sptan1, Sptb, Sptbn1, Sptbn2, Sptbn4, Sptbn5, Src, St8sia2, St8sia4, Tiam1, Tln1, Trem2, Trio, Tyrobp, Unc5a, Vav2, Vav3, Vldlr, Yes1

Pathway: Axon guidance
Identifier: R-RNO-422475.1
